Transcription factor: ELF3 (E74 like ETS transcription factor 3)
Species: Homo sapiens
Database: TransmiR v3, literature

Repressed microRNAs (3):
- hsa-mir-141: MHCC-LM3, ChIP, Luciferase reporter assay; PMID 29523781
- hsa-mir-144: Kyse150, ChIP, Luciferase reporter assay; PMID 35616822
- hsa-mir-485: SKOV3;OVCAR3, ChIP; PMID 34354393
